MECOM (MDS1 and EVI1 complex locus)
Homo sapiens, ChEA3 tissue library, pancreas

Content: genes co-expressed with the factor in samples of this tissue

Co-expressed genes (300):
MAGI3, ITSN1, LUZP1, PAK1, SH2D4A, CCDC150P1, MYO5C, RP11-631M6.2, RP11-731D1.3, NBPF19, CD163, EFCAB3, ZNF69, GCC2, KIF16B, HSP90AB4P, IGHEP2, UPF3AP3, PDCL3P6, RP11-536C10.3, WFDC11, AC073052.1, RP11-83A24.1, CDK11A, ERICH1,
RESF1, FTLP14, PLEKHA5, FBLIM1, NBPF14, CDCA4P4, USP53, CTD-2179L22.1, RPL7P14, FER1L6, POLR3DP1, PTMAP1, AC006042.8, FUT2, CDC42EP5, RP11-401L13.4, DYNC2I1, UGT2A1, RP5-1041C10.3, IWS1, PERM1, REST, AKAP13, HMGB1P24, STK3,
NSRP1P1, ATP6V1G1P4, GFUS, GOLGA6L10, C9orf152, RABL6, SLC38A6, ADAP1, HMGB1P3, CSPP1, RP11-400G3.3, CGN, ZFPM1, RASSF6, HMGB1P21, ARHGEF38, CCDC191, FAM204BP, INO80B, PGM5P2, KALRN, BOD1L1, EIF2S2P2, SMIM31, TJP3,
CAPN9, RP3-405J10.2, ABC13-47488600E17.1, ADD3, PRR15, SPINK9, CORO2A, CYP2C9, INAVA, AL691477.1, AC092933.4, EPHA1, RRBP1, RP11-287J9.1, AC008565.1, BCL2L14, TRIM22, THAP12P7, SMARCA4, PDCL3P5, KRT8P39, PCYT2, CASP8AP2, CEP135, PSMC1P9,
ANKRD36B, TPR, MAB21L3, SACK1E, HYAL4, EHMT1, TMC5, ZNF609, SLFN12L, AC009120.3, LRRFIP1P1, ONECUT3, RP11-255B23.1, PSMC1P2, RBM41, SPTLC3, ERCC5, GOLGB1, TCF7L2, MPST, RP11-139K1.2, ARID4B, CEP290, GAK, HMGB1P19,
ARHGEF16, RP11-526A4.1, RP11-749H20.3, RP11-47I22.4, TMC4, NBPF10, RP11-161H23.10, LA16C-13E4.3, RP11-616K22.1, WASH3P, AC093826.1, GOLGA4, S100P, CTAGE3P, GALM, SIGIRR, PA2G4P4, RP11-758N13.3, LMO7, F11R, RIF1, CCDC90B, PRR5, ESCO1, CTD-2110K23.1,
AC138645.2, CXorf65, PHF20L1, ZC3H13, NBPF11, KCNE3, OR10A4, FCRL5, FAM193A, CYP3A5, GALE, C4orf17, CCDC146, HMGN1P15, CTD-2583A14.11, SOX4, RP11-618N24.1, CCDC88C, GALNT6, ZRSR2P1, TPRXL, CDK11B, RAB25, C6orf132, ABO,
KLK12, AC009961.5, RP11-164H5.1, FAM114A1, RP11-89B16.2, STXBP2, ZFC3H1, TRIP11, RP11-635N19.2, EPS8L3, CEP152, GLRA2, ARHGAP8, ERP29P1, IFT54, RBBP8NL, CRACR2B, KIF1C, DDX50P1, OFD1, RP11-560B16.5, ZBTB7C, GOLGA6L5P, UBE2FP2, ZBTB7A,
RPS2P44, NCOR1, RP11-307E17.11, AL354828.2, BCAS1, AL132640.1, RNASET2, RPGR, SP140L, RSF1, CTBP2, SETDB1, BDP1, NCAPGP1, ROCK2, FLRT3, AP002962.1, HOOK3, MIS18BP1, PHF14, SCAF11, POLR3GP1, KLK4, ATRX, SYNE2,
PLEKHN1, CCDC82, CBLC, KB-1562D12.2, CTTNBP2NL, PRPF38B, ARID4A, GRTP1, SPACA4, PSMC1P7, STAP2, SLTM, RPL12P24, AKR7L, PALM3, TCF25, ZMYND15, CCDC141, RPSAP16, PRKCD, NCAPD2P1, CREB3L1, ANKRD22, WASH7P, RARS1P1,
HNF4A, RABEP2, MDFI, TESC, KLF3P1, ST6GALNAC1, PPFIBP2, PIK3C2B, ARHGAP26, AKAP9, ANKRD11, ZNF518A, ACAA1, AC005086.2, AC005077.8, MINDY2, VSIG2, KRT18P61, NOSTRIN, SH3RF2, ADAMTSL3, RP11-438E8.2, ACIN1, AC023283.1, PLSCR5,
ANKRD30BP2, SUDS3P1, SLC35E2A, FAM133CP, KIF13B, HSH2D, ANKRD26, TRAF4, RAB43, AC004953.1, ROCK1, TST, SULT1C2, KLC4, CHD1, FOXA3, TYRO3, RPL7L1P12, AC005351.1, ZNF710, FAT3, CTD-2275D10.2, ANK3, ABHD17C, ANKRD36
